Set: GOBP_MESODERM_DEVELOPMENT
Species: Homo sapiens
Database: MSigDB 2026.2.Hs, GO biological process
Description: mesoderm development
Exact source: GO:0007498

Members (74):
AHDC1 APELA BMP4 BMPR2 BMX BTK CER1 CITED2 CRB2 DAND5 DKK1 EOMES EYA2 FGFR2 FOXC1 FOXC2 FOXH1 GDF11 GJA1 HCK HES7 HMGA2 HOXA11 IKZF1 IKZF3
ITGA2 ITGA3 ITGA8 ITGB1 ITGB3 ITGB4 JAK2 KDM6B KLF4 MESD MESP1 MESP2 MEST MIR1-1 MIR145 MIR150 MIR200C MIXL1 MSGN1 NCLN NODAL NOG NOMO1 NOMO3 PAX2
PUS7 RPS6KA6 SCX SECTM1 SHH SIX2 SMAD2 SMO SNAI1 TAF10 TBX1 TBX19 TBX20 TBX3 TBX6 TBXT TCF15 TIE1 TRIM15 VEGFA WLS WNT3A ZFP36L1 ZIC3
